pineal parenchymal tumor of intermediate differentiation
Homo sapiens, Rat Genome Database disease ontology annotations

Identifier: DOID:5030
Synonyms: pineal parenchymal tumour of intermediate differentiation
Parent terms: is a pineocytoma; is a pineoblastoma
Evidence codes: IAGP association of genotype and phenotype

Genes annotated directly (2):
- KBTBD4 (kelch repeat and BTB domain containing 4): IAGP from ClinVar PMID:27993330
- ATRX (ATRX chromatin remodeler): IAGP from ClinVar PMID:27993330
